ZNF727 (zinc finger protein 727)
Homo sapiens, ChEA3 tissue library, hematopoietic

Content: genes co-expressed with the factor in samples of this tissue

Co-expressed genes (300):
ACTG1P22, CTD-2285G11.1, RP11-10F11.2, RP11-453D16.2, YRDCP1, MTND2P2, YRDCP2, ZNF729, CLEC16A, TRPV6, BANF1P3, SEPHS1P4, AC017078.1, GCSAM, AC127070.1, RP11-208G20.2, MTND1P32, PSPHP1, CDK7P1, IL24, DYRK3, RP11-263K19.8, NPM1P37, FLVCR1, RP5-1173I20.1,
RP11-312J18.3, FAHD2CP, SMYD5, RPL5P23, PAM, TMEM202, BRAP, CTC-503J8.2, ZNF267, ASLP1, TNFSF4, CTD-2325A15.3, AC007325.1, DBF4B, GLYATL1B, NMD3P1, SNRPGP18, SNX13, TMEM38B, SLC2A5, ZHX1-C8orf76, SNRPCP16, TFAP2A, RP11-278C7.1, WWC2,
ZNF260, EVX2, AC010153.3, ZNF736P1Y, ALDH18A1, RP3-455H14.1, RNF103-CHMP3, RP11-974F13.5, NEK5, FKBP3, SETD2, CFAP97, CTC-459F4.6, PAPOLA, VPS33A, RP11-305B6.1, RP11-266K4.1, HSPD1P16, TLCD3A, ULK4, RAB6C-AS1, RP4-682C21.2, ZNF564, ZNF879, RP11-452J6.2,
SLX4IP, SERPINI2, STK38, SPMIP4, AC004985.12, ACTMAP, TM2D1, TLR1, SETSIP, AC024937.4, DEFB109D, RP11-514P8.6, PCGF1, CHM, RP13-93L13.2, OR52B6, AC079776.6, UTP4, GS1-410F4.5, SEC23B, GTF2F2, TRIM6-TRIM34, NUPR2, TMLHE, RP11-55K22.2,
TPT1P4, MAU2, CHSY1, AP000347.4, PCGF5, HSPD1P9, TRMT61B, RPS15AP6, RP11-212D19.4, F2RL1, AC024937.6, WRN, NUDT7, EVI2B, TAF11, AC073465.3, ACSM6, RP11-56B16.2, NGLY1, RP11-325E14.2, HPS4, HAUS4, AGA, SRPK2, RP11-1166P10.6,
AK3P3, BRSK2, ZNF676, PJA2, LETMD1, SSBP2, AC018865.11, ARSD, CCDC59, VPS26AP1, RAB28, SMAD3, SNX18P8, APOA1, IGLJ3, ALDOB, OR52N1, TSEN15, GPR176, RP11-72I2.1, IPO5, ST13P5, FSHR, CR2, ATG13,
CCDC25, ABCF2, PNPT1, CTC-326K19.6, HSF2, PRDX2P3, DDX50, H2BW2, RPL35AP21, PITPNB, YWHAQP6, NIPA2, RP1-249H1.3, CD38, RP11-665C16.8, GTF2IP20, FTSJ3, CTD-2192J16.20, S100Z, OR7E109P, RP11-228M15.1, AP4M1, RP11-1280N14.3, ZBTB40, MMP13,
CMTM8, SPEF2, RWDD2B, RP13-580B18.1, AC005077.14, RPS26P2, FAM168A, FAM117B, BTK, OR52N3P, PAM16, PLA2G5, TERF1, RP11-79P5.3, MINDY1, DNTT, TRPC3, PCDHGA11, SNX18P12, CBR4, FRG1EP, TMEM222, YIPF5, ANKMY2, RPL5P25,
RP11-382N13.1, PRDM2, NFXL1, PCDHGB5, PSMA3, ITPA, ARCN1, HMGN1P26, FGFR4, ZNF728, BRAFP1, EDEM1, GPR75-ASB3, SNX18P2, GBP4, ARHGAP42P4, PLPP1, ZNF717, AMD1, PABPC1L2A, RP11-141C7.3, SERINC5, SIAH3, FBXW7, OR8B5P,
GIMAP2, RP11-113D6.10, ABHD17B, VWA3B, PCMTD2, RP3-449O17.1, FCHSD2, NUDT16L1, RP11-345J4.1, FRA10AC1, EMC6, RPL10AP5, FAM20A, RTL4, NGRN, ZNF730, CDC50B, COLEC11, BLNK, NPRL3, PWP1, HNRNPA1P5, ZNF207, GPR158, ASB2,
PRKD2, RP3-403A15.1, TTC5, PRR5L, IGHV5-78, KCNT1, CHID1, NPAP1P3, RP11-159K7.1, RPL32P29, IGKV2D-30, AC083899.3, RPL21P6, SMARCB1, GAPDHP71, EFCAB7, DPPA3, RP11-34P1.1, TRPM6, CCDC141, HNRNPCP2, FUT6, C2orf68, NUDCD1, ULK2,
SELENOI, NDUFAF6, H1-12P, ZDHHC9, SCLT1, MOV10L1, RPS14P8, OR7A17, UFL1, SPA17, RP11-321A17.3, SRRM3, NPY1R, ZFP1, PLCXD3, KB-226F1.4, RPS26P8, ZFP14, DPM1, PPOX, RP11-514O12.4, TM2D2, ABHD18, SLC22A6, RPL7L1P1
